Gene set: PMC4641525-NIHMS708320-supplement-Supplementary Table 3.xlsx-DE signatures-CA 24Hrs UP
Species: Homo sapiens
Database: Enrichr library Rummagene signatures
Study: PMC4641525
Set type: gene sets mined from supplementary tables of open-access papers
Resource: https://rummagene.com/

Labelled up (199):
ABHD6, ACP3, ACSL1, ADA, ADAMTS17, AJUBA, ALDH1A3, ALOX12, AMACR, AMIGO2, ANG, ARHGAP42, ARHGAP44, ARL4C, ARRDC3, B4GALT4, BCL2A1, BCL2L11, BHLHE40, BLNK, CASZ1, CAV1, CCN2, CCR1, CCR2,
CD38, CDKN1B, CHRNA6, CKLF, CNKSR3, CRIM1, CSRP2, CTH, CXCL10, CXCL11, CXCL9, CYP2C18, CYP2C19, CYP2C9, DEFB1, DHRS3, DHRS9, DOCK9, DRC10, DTX4, DUSP5, DUSP6, EFNB2, EGR3, EMB,
EPAS1, EPB41L4B, EPHB2, EPHX4, ETS2, FAM107B, FAM117A, FAM20C, FAM53A, FANK1, FBXO6, FCHSD2, FGR, FHL1, FKBP7, FMNL2, FRMD4A, GAS1, GATM, GBP1, GBP2, GBP3, GBP5, GCH1, GDF15,
GEM, GNG4, GPR183, H2AC4, H2AC8, HAS3, HEG1, HES1, HIP1, HLX, HMX2, HOOK3, HSPA1A, HSPA1B, ID1, IER3, IL31RA, IL3RA, IRF1, IRF8, ISM1, ITGA6, JAG1, JCAD, KDELR3,
KLF2, KLF4, KLHL24, LIN54, LPAR6, LRP4, LRRK1, LTB, MAFF, MAP3K1, MARCKS, MED9, METTL17, MGLL, MICAL2, MPEG1, MRPS6, MS4A4A, MS4A4E, MS4A6A, MS4A6E, MT1X, MT2A, MTO1, MVB12B,
MYADM, MYCL, MYCLP1, MYLK, MYO1G, MYOF, NCF1, NCF1B, NCF1C, NFATC1, NPL, NTRK1, OPTN, PDE4B, PDE4DIP, PDGFA, PHC3, PHLDA1, PLAC8, PLXNC1, PRDM1, PTPN3, RAB8A, RASD1, RBKS,
RGS16, RHBDL3, RHOBTB1, RIPOR2, RNASE4, RUNX3, S100A8, S100A9, SH2D2A, SIK1, SLC15A4, SLC16A6, SLC20A1, SLC22A23, SLC22A5, SLC2A5, SLC39A10, SLC47A1, SLC47A2, SLC5A3, SLPI, SMPD3, SNAP25, SOCS1, SOX4,
SUCNR1, SYNPO2L, TAP1, TARBP1, TASP1, TBX3, TET1, TMEM116, TMEM131L, TMEM255A, TNF, TNFAIP3, TNFRSF19, TPM4, TRAF5, TTC28, TUBB2A, TYMP, TYRP1, UBASH3B, UGDH, XYLT1, ZBTB8A, ZEB1
